response to ionizing radiation
Homo sapiens, Harmonizome dataset GO Biological Process Annotations 2015

Any process that results in a change in state or activity of a cell or an organism (in terms of movement, secretion, enzyme production, gene expression, etc.) as a result of a ionizing radiation stimulus. Ionizing radiation is radiation with sufficient energy to remove electrons from atoms and may arise from spontaneous decay of unstable isotopes, resulting in alpha and beta particles and gamma rays. Ionizing radiation also includes X-rays. (Gene Ontology, GO_0010212)

Link: http://amigo.geneontology.org/amigo/term/GO:0010212
Set type: biological process

Genes (127):
NET1, TIGAR, DDIAS, XRCC5, ERCC6, CCL7, XRCC4, ATR, RNF8, C10orf90, RAD51AP1, BRSK1, INTS3, SWI5, TSPYL5, PAXIP1, ABRAXAS1, RHNO1, NIPBL, TICRR, BCL2, RAD9A, NEK1, RRM1, EEF1D,
RFWD3, ABCG5, SPIDR, SIRT1, ANXA1, INO80, TP63, RAD51, CYP11A1, ECT2, USP28, INTS7, MTA1, CLOCK, BABAM1, BAK1, SNAI2, MGMT, PRKAA1, BAX, TLK2, MEN1, EGR1, AEN, XRCC6,
BRCA1, LIG4, CCL2, COP1, GPX1, STK11, IKBIP, GATA3, BABAM2, ELK1, TP53BP2, ICAM1, NOX4, GRB2, CDKN1A, UIMC1, MYC, CYBA, CLK2, H2AX, DCLRE1C, TOPBP1, INIP, FANCD2, ERCC1,
STAR, PRKDC, PML, KAT5, BLM, ITGB1, SOD2, RNF168, HUS1, PMAIP1, GADD45A, SFRP1, CRYAB, TP73, LZIC, TRIM13, SFRP2, BRCA2, NHEJ1, XRCC2, DNMT3B, CYP17A1, EYA3, YAP1, VCAM1,
BRCC3, MSH2, BRAT1, WRN, RHOB, NABP2, KRT14, TMEM109, ATM, CXCL10, TP53, THBD, ERCC8, FIGNL1, MAPK14, CCND1, XRRA1, BCL2L1, DCUN1D3, EYA1, APOBEC1, IFI16, RAD1, NABP1, CHEK2,
RAD54L, GTF2H5
